arsenate ion transmembrane transport
Saccharomyces cerevisiae S288C, Gene Ontology annotations

The process in which arsenate is transported across a membrane.

Identifier: GO:1901684
Parent terms: is a arsenite transport; is a transmembrane transport
Aspect: biological process
Evidence codes: IGI genetic interaction

Genes annotated directly (2):
- FET3 (ferroxidase FET3): involved in, IGI with FTR1 PMID:23295455
- FTR1 (high-affinity iron permease FTR1): involved in, IGI with FET3 PMID:23295455
